Organism: Homo sapiens
Source: DisGeNET, all sources
Class: Pathologic Function

Score 0.3 or more (3):
SLC11A1, NLRP3, IFNL3

Score 0.1 to 0.3 (2):
MADCAM1 SPINK5

Score below 0.1, mostly text-mined (4):
- AOC1 (amine oxidase copper containing 1)
- CD14 (CD14 molecule)
- FCER2 (Fc epsilon receptor II)
- GCG (glucagon)

Disease: Food Allergy
UMLS: C0016470
